Reticulocytopenia
Homo sapiens, Human Phenotype Ontology gene annotations

A reduced number of reticulocytes in the peripheral blood.

Identifier: HP:0001896
Parent terms: is a Abnormal reticulocyte morphology

Genes with this phenotype in their diseases (38):
- ADA2 (adenosine deaminase 2): Diamond-Blackfan anemia (ORPHA:124, frequent)
- FANCA (FA complementation group A): Fanconi anemia complementation group A (OMIM:227650)
- FANCC (FA complementation group C): Fanconi anemia complementation group C (OMIM:227645)
- FANCD2 (FA complementation group D2): Fanconi anemia complementation group D2 (OMIM:227646)
- FANCE (FA complementation group E): Fanconi anemia complementation group E (OMIM:600901)
- GATA1 (GATA binding protein 1): Diamond-Blackfan anemia (ORPHA:124, frequent)
- HEATR3 (HEAT repeat containing 3): Diamond-Blackfan anemia (ORPHA:124, frequent)
- IFNG (interferon gamma): Idiopathic aplastic anemia (ORPHA:88, frequent)
- MYSM1 (Myb like, SWIRM and MPN domains 1): Congenital progressive bone marrow failure-B-cell immunodeficiency-skeletal dysplasia syndrome (ORPHA:508542, frequent)
- PRF1 (perforin 1): Idiopathic aplastic anemia (ORPHA:88, frequent)
- RPL11 (ribosomal protein L11): Diamond-Blackfan anemia (ORPHA:124, frequent)
- RPL15 (ribosomal protein L15): Diamond-Blackfan anemia (ORPHA:124, frequent); Diamond-Blackfan anemia 12 (OMIM:615550, 1/1)
- RPL18 (ribosomal protein L18): Diamond-Blackfan anemia (ORPHA:124, frequent)
- RPL26 (ribosomal protein L26): Diamond-Blackfan anemia (ORPHA:124, frequent)
- RPL27 (ribosomal protein L27): Diamond-Blackfan anemia (ORPHA:124, frequent)
- RPL31 (ribosomal protein L31): Diamond-Blackfan anemia (ORPHA:124, frequent)
- RPL35 (ribosomal protein L35): Diamond-Blackfan anemia (ORPHA:124, frequent)
- RPL35A (ribosomal protein L35a): Diamond-Blackfan anemia (ORPHA:124, frequent); Diamond-Blackfan anemia 5 (OMIM:612528)
- RPL5 (ribosomal protein L5): Diamond-Blackfan anemia (ORPHA:124, frequent)
- RPL8 (ribosomal protein L8): Diamond-Blackfan anemia (ORPHA:124, frequent)
- RPL9 (ribosomal protein L9): Diamond-Blackfan anemia (ORPHA:124, frequent)
- RPS10 (ribosomal protein S10): Diamond-Blackfan anemia (ORPHA:124, frequent)
- RPS15A (ribosomal protein S15a): Diamond-Blackfan anemia (ORPHA:124, frequent)
- RPS17 (ribosomal protein S17): Diamond-Blackfan anemia (ORPHA:124, frequent); Diamond-Blackfan anemia 4 (OMIM:612527)
- RPS19 (ribosomal protein S19): Diamond-Blackfan anemia (ORPHA:124, frequent); Diamond-Blackfan anemia 1 (OMIM:105650)
- RPS20 (ribosomal protein S20): Diamond-Blackfan anemia (ORPHA:124, frequent)
- RPS24 (ribosomal protein S24): Diamond-Blackfan anemia (ORPHA:124, frequent); Diamond-Blackfan anemia 3 (OMIM:610629)
- RPS26 (ribosomal protein S26): Diamond-Blackfan anemia (ORPHA:124, frequent); Diamond-Blackfan anemia 10 (OMIM:613309)
- RPS27 (ribosomal protein S27): Diamond-Blackfan anemia (ORPHA:124, frequent)
- RPS28 (ribosomal protein S28): Diamond-Blackfan anemia (ORPHA:124, frequent)
- RPS29 (ribosomal protein S29): Diamond-Blackfan anemia (ORPHA:124, frequent)
- RPS7 (ribosomal protein S7): Diamond-Blackfan anemia (ORPHA:124, frequent)
- SBDS (SBDS ribosome maturation factor): Idiopathic aplastic anemia (ORPHA:88, frequent)
- STEAP3 (STEAP3 metalloreductase): Severe congenital hypochromic anemia with ringed sideroblasts (ORPHA:300298, very frequent)
- TCN2 (transcobalamin 2): transcobalamin II deficiency (OMIM:275350)
- TERC (telomerase RNA component): Idiopathic aplastic anemia (ORPHA:88, frequent)
- TERT (telomerase reverse transcriptase): Idiopathic aplastic anemia (ORPHA:88, frequent)
- TSR2 (TSR2 ribosome maturation factor): Diamond-Blackfan anemia (ORPHA:124, frequent)
